Organism: Homo sapiens
Source: Harmonizome dataset TISSUES Text-mining Tissue Protein Expression Evidence Scores
Set type: tissue
Association: protein-tissue associations from automated text-mining of biomedical literature
Measurement: association by text-mining

Genes (335):
ALB, CP, ALPP, ALPG, ALPL, CD79A, S100B, HP, HPR, LYZ, TF, BCHE, GOT1, INS, AFP, GOT2, CFP, GGT1, CRP, MGAM, TTR, SOD2, FTL, FTH1, ACP3,
IGF1, GPX5, GPX1, GPX4, APOB, B2M, CAT, LAP3, HAL, ENO2, LDHA, SERPINA6, GAST, PTH, GH1, TNF, CTSD, PIK3C2A, POMC, GUSB, CSH2, MB, NT5E, IL1B, CSH1,
CSN1S1, IL6, PRL, GSR, SERPINA7, GPT, LNPEP, ACE, APOA1, LCAT, ZNF658B, ZNF658, LTF, F2, ACHE, MDH2, G6PD, MDH1, ADA, CTSS, GGT2P, LPA, KLK3, LDHC, GPT2,
LEP, EBAG9, ABHD14A, IGFBP3, RBM46, LPL, HK1, BGLAP, UROC1, HBE1, TRH, CEL, XDH, GATM, COG2, GOT1L1, CALCA, TG, LRRC4C, CXCL8, IFI30, SOS1, IGFBP1, SEC11A, KNG1,
NDUFAB1, TIMP1, SCAND3, SHBG, PIGS, TSPO, CD4, ICAM1, PROS1, ITGA2, IDH2, POLR1G, NUDT16, GNRH1, GC, CHIT1, ARL6IP5, CHPF, A2M, PNLIP, B4GALNT1, C4A, LALBA, SULT2A1, CTSB,
ELANE, DNAH8, APOE, GCG, NGF, CWC15, AFF2, TYMP, RNASEH1, IGF2, AHSG, GSTA3, GSTA4, GSTA2, BTBD7, GSTA1, QSOX1, PSG8, RNASEH2A, FN1, APOH, ARSD, VEGFA, GYG2, PI3,
ANG, B4GALT4, ARSL, SERPINC1, IL2, IFNA1, MMP2, NAGLU, GSTM2, LGALS1, MMP9, TIMP2, PLG, MPO, LDHAL6B, PYGL, MMP3, ARSB, C3, SCX, GLB1, G6PC1, GPI, RTP1, SAG,
EXOSC5, BLOC1S4, HHAT, MIR137, TGFB1, SORD, HPX, PGF, TOE1, PKNOX2, IL18, ENPP3, GLS2, TARBP2, CIMAP1A, CBLIF, CASP3, PYGB, VCAM1, OTOS, PYGM, IL16, TOX, IFNA2, FLCN,
IL10, ENPP1, GLYR1, PPY, TCF12, ARSH, TKT, AMBP, LDHAL6A, SAA1, ECM2, MX2, SERPINA4, GPIHBP1, APOA2, CHRNA6, DECR1, HAND2, AMY2A, IL25, FBXL20, MIA, PAPPA, C1D, SNRNP40,
TNNT2, PON3, GHR, MRAP, CPN1, CYP2R1, PKM, COQ7, TXNL4B, TP53, ACOT13, EDN1, IFNE, NEUROD1, CSN2, ANO7L1, IL1A, REN, COX6CP4, HLA-G, IGFBP2, SELENOS, JPH4, KLKB1, CST5,
RAF1, VWF, SELP, F3, TGM4, MUSK, TFRC, TDH, GLS, IL2RA, IGF1R, PLA2G2A, DNASE2, PLA2G1B, KLK1, DST, SERPINA1, HSPA4, FOLR1, PGM1, RARRES1, ENHO, NUF2, M6PR, CDS2,
LGALS13, YBX3, TNFSF12, FAM20C, MACF1, NPW, SLC11A2, KNL1, CST3, ADAM15, AMPD2, SLC46A1, SNHG12, SLC26A2, TGFA, ZNF77, HEPH, SEMA6C, CYP7A1, HSPE1, DBT, KCNK2, BTNL2, RRAS, ACVR2A,
GHRH, SLC6A6, IFNA21, CLEC3B, IFITM2, SOX1, SLC30A1, S100A12, IFNA17, AKR1C1, HSF4, OVGP1, CCDC85B, PLA2G10, SMOC1, TNFRSF12A, TIMM13, GBA2, MSMO1, S100A9, GHRL, GML, CTSC, FST, MMP1,
SERPINA2, EDC3, CGA, PIGM, NPL, FANCI, PREP, PROC, DIABLO, CAND2

Gene set: serum
1: The watery portion of an animal fluid remaining after coagulation: a (1): blood serum (2): antiserum b: whey c: a normal or pathological serous fluid (as in a blister). 2: The watery part of a plant fluid. (BRENDA Tissue and Enzyme Source Ontology, BTO_0001239)
